Organism: Mus musculus
Source: Gene Ontology annotations
Aspect: molecular function
Evidence codes: IDA direct assay; ISO sequence orthology

Genes annotated directly (2):
- Epn3 (epsin 3): enables, IDA PMID:21115825
- Synj1 (synaptojanin 1): enables, ISO

GO term: EH domain binding
Binding to an EH domain of a protein. The EH stand for Eps15 homology. This was originally identified as a motif present in three copies at the NH2-termini of Eps15 and of the related molecule Eps15R.
Identifier: GO:1990175
Parent terms: is a protein domain specific binding
